Gene set: TG(24:1(15Z)/16:1(9Z)/24:1(15Z))
Species: Homo sapiens
Database: Harmonizome dataset HMDB Metabolites of Enzymes
Link: http://www.hmdb.ca/metabolites/HMDB52045
Set type: metabolite
Association: protein-metabolite associations by manual literature curation
Measurement: association by literature curation

Genes (34):
MOGAT1 PLB1 LIPE CEL MOGAT2 DGAT1 APOC3 CPT1A APOB APOA5 APOE APOA4 DGAT2 SLC27A1 MGLL PNLIPRP1 MOGAT3 LPL P4HB PNLIPRP2 APOA1 CPT2 CES1 PNPLA4 CPT1B
CD36 PNLIP MTTP LIPF LIPC LIPA LIPG CETP PNPLA3
